Organism: Homo sapiens
Source: TransmiR v3, literature

Activated microRNAs (1):
- hsa-mir-135b: PMID 24802670

Transcription factor: PAX6 (paired box 6)
